glutamyl-tRNA aminoacylation
Saccharomyces cerevisiae S288C, Gene Ontology annotations

The process of coupling glutamate to glutamyl-tRNA, catalyzed by glutamyl-tRNA synthetase. The glutamyl-tRNA synthetase is a class-I synthetase. The activated amino acid is transferred to the 2'-OH group of a glutamic acid-accetping tRNA. The 2'-O-aminoacyl-tRNA will ultimately migrate to the 3' position via transesterification.

Identifier: GO:0006424
Parent terms: is a tRNA aminoacylation for protein translation
Child terms with annotated genes: mitochondrial glutamyl-tRNA aminoacylation (1)
Aspect: biological process
Evidence codes: IBA biological aspect of ancestor; IDA direct assay; IEA electronic annotation; ISA sequence alignment; NAS non-traceable author statement

Genes annotated directly (4):
- ARC1 (Arc1p): involved in, NAS PMID:11069915
- GUS1 (glutamate--tRNA ligase GUS1): involved in, IDA PMID:11069915; NAS PMID:11069915; IEA; IBA
- MES1 (methionine--tRNA ligase MES1): involved in, NAS PMID:11069915
- MSE1 (glutamate--tRNA ligase MSE1): involved in, IEA; IBA; ISA PMID:7607232

Complexes and other annotated entities (1):
- Methionyl glutamyl tRNA synthetase complex: involved in, NAS PMID:11069915
